Organism: Homo sapiens
Source: Enrichr library Jensen DISEASES
Set type: genes associated with a disease
Resource: http://diseases.jensenlab.org/

Genes (13):
- ARHGEF10L (Rho guanine nucleotide exchange factor 10 like)
- BFSP1 (beaded filament structural protein 1)
- CIMAP1A (ciliary microtubule associated protein 1A)
- HSA-MIR-374C-5P
- KIF4B (kinesin family member 4B)
- KRT38 (keratin 38)
- MIR3170 (microRNA 3170)
- ODF4 (outer dense fiber of sperm tails 4)
- OXNAD1 (oxidoreductase NAD binding domain containing 1)
- PHLDA1 (pleckstrin homology like domain family A member 1)
- Q6ZP70
- SMO (smoothened, frizzled class receptor)
- SUFU (SUFU negative regulator of hedgehog signaling)

Gene list: Basal cell carcinoma
